Organism: Homo sapiens
Source: Enrichr library Rare Diseases AutoRIF Gene Lists
Set type: genes associated with a disease
Resource: https://amp.pharm.mssm.edu/geneshot/

Genes (113):
TGFBR1, SPARC, EDA, ARFGEF2, COL1A2, AAAS, UST, COL8A2, TGFB3, GSTM1, EGF, ADAMTS3, MVP, HP, BMP1, MPI, RHO, FN1, COL2A1, RIN2, COL1A1, ZNF469, ABO, MARCO, CHST14,
TGFB2, SKI, PALM, GALT, ATP7A, LARS1, DSE, LOX, CYP21A2, MTHFR, CFD, ILK, CHAT, SMAD2, BOLL, POLE, BGN, TAB2, DCD, B4GALT7, AEBP1, MSTN, SCD, MAL, TGFBR2,
MAK, MYLK, TNC, VCP, AGA, FMOD, ACTA2, PLOD1, PLOD2, ADAMTS5, COL11A1, DSEL, C1R, C1S, PVR, PTK2, COL3A1, CGA, CAD, REN, PKD2, BAD, FLNA, CD4, SLC2A10,
FBN1, LUM, ADAMTS20, RAN, B3GALT6, PIGG, SMAD3, C5, COL5A1, GAL, FKBP14, ADAMTS4, ADAMTS14, NMS, C4B, COL5A3, CTRL, THBS1, LAT, PRDM5, CYP21A1P, MSC, COL5A2, COIL, SLC39A13,
CCS, COL12A1, COL15A1, BCR, TNXB, TNXA, MYH11, C2, KY, ADAMTS2, TGFB1, DCN, ADAMTS1

Gene set: Ehlers-Danlos syndrome
